# leukoencephalopathy

Organism: Homo sapiens
Source: Harmonizome dataset HPO Gene-Disease Associations
Set type: phenotype
Association: gene-phenotype associations by mapping disease genes to disease phenotypes
Measurement: association by data aggregation

This term describes abnormality of the white matter of the cerebrum resulting from damage to the myelin sheaths of nerve cells. (Human Phenotype Ontology, HP_0002352)

Genes (44):
AARS2, AP4B1, ARHGAP31, AUH, CLCN2, CLN6, COL4A1, CTC1, CYP27A1, DARS1, DDHD2, EIF2B1, EIF2B2, EIF2B3, EIF2B4, EIF2B5, FA2H, GLUL, L2HGDH, LAMA1, LARGE1, LMNB1, MARS2, MEF2C, MLC1,
MRPS22, NOTCH3, OCRL, PC, PSAP, RNASET2, RPIA, SDHA, SDHAF1, SEPSECS, SHANK3, SPG11, SUMF1, TMEM70, TREM2, TREX1, TSEN54, TYMP, TYROBP

Link: http://compbio.charite.de/hpoweb/showterm?id=HP:0002352
